nephrotic syndrome type 17
Rattus norvegicus, Rat Genome Database disease ontology annotations

A familial nephrotic syndrome that has material basis in by homozygous or compound heterozygous mutation in the NUP85 gene on chromosome 17q25.

Identifier: DOID:0080392
Synonyms: NPHS17; NUP85-RELATED CONDITION
Parent terms: is a autosomal recessive disease; is a familial nephrotic syndrome
Evidence codes: ISO sequence orthology

Genes annotated directly (1):
- Nup85 (nucleoporin 85): ISO from OMIM; ISO from ClinVar PMID:25741868
